Gene list: positive regulation of G1/S transition of mitotic cell cycle (GO:1900087)
Species: Drosophila melanogaster
Database: FlyEnrichr library GO Biological Process 2018
Set type: genes annotated to a Gene Ontology biological process

Genes (9):
- Cdc45 (Cell division cycle 45)
- ci (cubitus interruptus)
- CycD (Cyclin D)
- CycE (Cyclin E)
- N (Notch)
- Psf1 (Partner of Sld Five 1)
- Psf2 (Partner of Sld Five 2)
- Sld5 (Sld5)
- Su(H) (Suppressor of Hairless)
